prostaglandin E2 9-reductase activity
Rattus norvegicus, Gene Ontology annotations

Catalysis of the reaction: (5Z,13E)-(15S)-9-alpha,11-alpha,15-trihydroxyprosta-5,13-dienoate + NADP+ = (5Z,13E)-(15S)-11-alpha,15-dihydroxy-9-oxoprosta-5,13-dienoate + NADPH.

Identifier: GO:0050221
Parent terms: is a oxidoreductase activity, acting on the CH-OH group of donors, NAD or NADP as acceptor
Aspect: molecular function
Evidence codes: IEA electronic annotation; ISO sequence orthology; ISS sequence or structural similarity

Genes annotated directly (4):
- Cbr1l1 (carbonyl reductase 1 like 1): enables, IEA; ISS; ISO
- Cbr1l2 (carbonyl reductase 1 like 2): enables, IEA; ISS; ISO
- Cbr1 (carbonyl reductase 1): enables, IEA; ISS; ISO
- Cbr1l3 (carbonyl reductase 1 like 3): enables, IEA
